Organism: Homo sapiens
Source: Harmonizome dataset CCLE Cell Line Gene CNV Profiles (part 1 of 2)
Set type: cell line
Association: gene-cell line associations by copy number variation of gene across cell lines
Measurement: copy number variation by microarray

High copy number (507):
ZNF615, MED1, ODAD4, MIR4728, MIEN1, GRB7, IKZF3, KRTAP4-8, KRT23, KRT39, KRTAP3-1, KRTAP3-2, KRTAP3-3, KRT40, KRTAP1-5, KRTAP1-3, KRTAP1-1, KRTAP2-3, KRTAP2-2, KRTAP2-4, KRTAP2-1, KRTAP4-7, FAM66E, ZNF705B, CDK12,
LINC00974, LOC100505782, KRT37, KRT19, KRT9, KRT13, KRT36, KRT14, KRT35, KRT32, KRT31, KRTAP4-9, KRT38, KRT15, NEUROD2, PPP1R1B, SPMAP1, MIR4727, SNORA21, LASP1NB, RPL23, LOC100131347, FBXO47, LRRC37A11P, LASP1,
KRT20, DPYD, LINC02716, LOC100507384, ARHGAP23, CREB3L1, CHRM4, MDK, DGKZ, MIR4688, MIR3160-2, MIR3160-1, MIR548I3, GJD3, KRTAP4-3, KRT17, EIF1, KRT42P, ACLY, KRTAP9-1, KRTAP4-11, KRTAP4-4, KRTAP4-2, KRTAP4-12, KRTAP4-6,
KRTAP4-5, KRTAP4-1, KRT16, KLHL10, KLHL11, FBXL20, IGFBP4, TOP2A, CWC25, TNS4, GAST, HAP1, P3H4, FKBP10, JUP, NT5C3B, CRY2, SLC35C1, FREY1, MAPK8IP1, LARGE2, PEX16, PHF21A, AMBRA1, PNMT,
STARD3, TCAP, KRT33A, KRT33B, KRTAP16-1, KRTAP17-1, KRT34, TERB2, PSMB3, PIP4K2B, KRT10-AS1, KRT12, KRT10, SRCIN1, EPOP, MIR4734, MIR4726, BTC, CKMT1B, STRC, PGAP3, PCGF2, MLLT6, CISD3, KRTAP9-2,
ACTR1A, NFKB2, PSD, FBXL15, C10orf95-AS1, CUEDC2, MIR146B, C10orf95, GBF1, ERBB2, SLC68A1, KRT25, KRT26, KRT28, KRT27, KRT222, KRT24, CCR7, SMARCE1, AREG, KRTAP9-9, KRTAP9-4, PLXDC1, ARL5C, STAC2,
DMBT1, CATSPER2, RARA, RPL19, CDC6, MSL1, CACNB1, SUFU, RALGPS1, NR1D1, RAPGEFL1, CASC3, WIPF2, DUOX2, DAPK2, POTEF, PGM5P2, FOXD4L6, ZNG1F, LOC440896, ANKRD20A4P, THRA, SOAT1, AXDND1, DPY19L2,
MED24, CSF3, ZNF705D, LOC392196, SYNGR4, KDELR1, PSMD3, GSDMA, LRRC3C, CYTH2, LMTK3, NTN5, DBP, CA11, SPHK2, RPL18, SACK1E, SPACA4, BCAT2, FUT2BP, FAR2P1, LIN7B, C19orf73, HCRTR2, SNAR-G1,
SNAR-G2, NTF4, CGB2, CGB7, CGB5, CGB8, CGB1, GFRAL, FOXD4L5, EMP3, PLA2G4C, CABP5, ODAD1, TMEM143, ZNF114, CARD8-AS1, LIG1, KCNJ14, GRWD1, GRIN2D, ORMDL3, NUCB1, SNAR-C3, SNAR-C4, SNAR-C5,
SNAR-A1, SNAR-C2, SNAR-A12, SNAR-A2, SNAR-C1, SNAR-A13, FTL, BAX, DHDH, TPRX1, CRX, SULT2A1, HSD17B14, RASIP1, MAMSTR, IZUMO1, FUT1, FGF21, FUT2, HRC, TRPM4, PPFIA3, GSDMB, RUVBL2, CGB3,
LHB, GYS1, SNRNP70, KCNA7, USP17L7, USP17L2, FAM66D, ELSPBP1, CARD8, BSPH1, SELENOW, EHD2, PLEKHA4, PPP1R15A, GUSBP15, MIR4324, BAHCC1, MIR3191, MIR3190, DEFB130A, LOC100133267, FOXD4L3, MEIS3, DHX34, BICRA,
C5AR1, C5AR2, BBC3, CCDC9, INAFM1, TULP2, CD37, DKKL1, TEAD2, SIGLEC16, KLK7, KLK6, KLK5, NAPSA, KCNC3, KLK4, ZNG1E, SNAR-D, SNAR-B1, SNAR-B2, ZNF473, SIGLEC11, GPR32, MYBPC2, JOSD2,
ASPDH, LRRC4B, POLD1, NR1H2, SPIB, SYT3, EMC10, GARIN5A, SNAR-F, C19orf81, SNORD88C, TMEM277P, C19orf48P, ACP4, SNORD88A, SNORD88B, KLK1, MYH14, IZUMO2, SLC6A16, ARHGAP35, TMEM160, ZPBP2, KLK8, KLK9,
KLK12, KLK10, KLK11, CTU1, APBA1, NAPSB, KLK3, KLKP1, KLK2, KPTN, ZNF541, SIGLEC17P, SIGLEC7, SIGLECL1, CD33, SMA4, GTF2H2B, SMN2, SMN1, SERF1B, SERF1A, CLEC11A, SHANK1, FLT3LG, SLC17A7,
GFY, KASH5, PTH2, PIH1D1, ALDH16A1, ZC3H4, SAE1, NPAS1, KLK14, KLK13, IGLL3P, MIR4749, PNKP, SLC8A2, ZNF473CR, NAPA-AS1, NAPA, SIGLEC9, IGLON5, SIGLEC8, AP2S1, SNORD35B, SNORD33, SNORD32A, MIR150,
RPS11, SNORD35A, SNORD34, RPL13A, RRAS, PRRG2, PRR12, SNAR-E, ACOT1, VRK3, MED25, PTOV1-AS1, FUZ, PTOV1, NKG7, VSIG10L, CLDND2, ETFB, LIM2, C19orf84, LOC100129083, SIGLEC10, CALM3, PNMA8B, PPP5D1P,
CEACAM18, ADM5, MIR5088, LOC100132352, SCAF1, IRF3, NOSIP, STRN4, FKRP, SLC1A5, DACT3, DACT3-AS1, GNG8, PTGIR, MIR4751, ATF5, AP2A1, KLK15, PNMA8A, CCDC8, GIPR, MIR642B, MIR642A, QPCTL, SNRPD2,
CPT1C, MIR330, EML2-AS1, EML2, MIR99B, MIR125A, MIRLET7E, SPACA6, SIGLEC6, SIGLEC12, PRMT1, CRYBB2P1, NOP53, SNORD23, LINC01530, MIR320E, PRKD2, BCL2L12, GTF2H2, LOC647859, FCGRT, AKT1S1, TBC1D17, MIR4750, TSKS,
NUP62, VASP, PPM1N, OPA3, FOSB, GPR4, RTN2, FBXO46, DMWD, SIX5, LOC388553, DMPK, ZNF175, RCN3, LRP5L, NANOS2, NOVA2, PGLYRP1, MIR769, CCDC61, SYMPK, POLR1G, ERCC1, HAS1, FPR1,
MARK4, KLC3, CKM, RSPH6A, ERCC2, SIGLEC5, BLOC1S3, EXOC3L2, IL4I1, IRF2BP1, MYPOP, ZNF180, CEACAM20, ZNF229, FOXA3, DKFZP434J0226, IGFL3, IGFL2, IGFL4, PPP5C, HIF3A, PPP1R13L, IGFL1, FPR2, TRAPPC6A,
ZNF296, CLASRP, PPP1R37, GEMIN7, NKPD1, NAIP, SULT2B1

Low copy number (2478):
PAXIP1, PAXIP1-AS2, TMEM50A, WDR46, DUSP22, EIF3F, DHX33, RNASE2CP, PFDN6, RGL2, MVK, ADD1, LOC643542, UGT2B28, USP32P2, NLRP1, PTPRG, ARIH1, LGALS9C, KRTAP9-3, PGK2, CRISP3, CRISP2, GSTA3, GLYATL3,
RHAG, C6orf141, PLA2G7, ANKRD66, SLC25A27, TDRD6, ENPP4, FBXO9, ENPP5, IL17F, IL17A, MIR206, MIR133B, MCM3, TFAP2D, EFHC1, PAQR8, GSTA7P, LOC730101, MMUT, CRISP1, DEFB112, DEFB113, DEFB110, DEFB133,
DEFB114, ADGRF5, GSTA4, TFAP2B, DEF6, ZNF76, FANCE, CLPSL2, RPL10A, TEAD3, LHFPL5, SRPK1, GCM1, CLPS, PPHLN1, CILK1, MEP1A, GSTA5, ADGRF4, CENPQ, MIR5685, ELOVL5, RPS16P5, B3GALT4, RPS18,
MAPK13, FAM86DP, COL11A2, RXRB, HLA-DPA1, MIR219A1, HSD17B8, HCG25, VPS52, SLC39A7, RING1, SLC26A8, MAPK14, CLPSL1, TRAM2, EYA1, SCUBE3, MIR5690, ARMC12, KLHL31, TULP1, LRRC1, AGL, PPARD, KIFC1,
ZBTB9, MICU1, UMODL1, OPN5, ADGRF1, CYP39A1, ADGRF2P, MIR586, BRPF3, GSTA1, HLA-DOA, MSC, LINC01547, STK38, TTC33, PTGER4, RPL37, LOC100506548, SNORD72, PGAM5, TMEM14A, LEMD2, MLN, LINC01016, CCDC167,
CMTR1, MIR1275, TCP11, SPDEF, SMIM29, HMGA1, RNF8, PIM1, PACSIN1, SNRPC, RPS10, NUDT3, RPS10-NUDT3, SNAI2, PPIL1, KRTAP10-3, KRTAP10-2, KRTAP10-1, TSPEAR-AS2, LRRC3, LRRC3-DT, KRTAP10-6, KRTAP10-5, KRTAP10-4, KRTAP10-8,
KRTAP12-1, KRTAP12-2, KRTAP12-3, KRTAP12-4, KRTAP10-9, KRTAP10-11, CFAP410, KRTAP10-10, SUMO3, SACK1B, SAYSD1, GLO1, DAXX, ZBTB22, TAPBP, PHF1, CUTA, MIR5004, BAK1, LINC00336, GGNBP1, UQCC2, KCNK5, UBE2V2, LINC00189,
CLXN, MCM4, BAG2, RAB23, BEND6, MROH2B, RUNX2, TNFRSF21, LOC100131047, BRD2, HLA-DMB, CDKN1A, RAB44, SRSF3, ETV7, PXT1, HMGN1, LOC100507205, BRWD1-AS1, PRLR, LOC392232, TRPA1, PKNOX1, NDUFV3, U2AF1,
OR6Y1, PICSAR, LINC00163, SH3BGR, HLA-DQA2, PLXNA4, C8orf44, VCPIP1, SNHG6, SNORD87, ALKAL1, VXN, MYBL1, GET1, NUP155, TAF11, BLTP3A, ILRUN, TBC1D22B, TMEM217, PPDPFL, C6orf89, ZNF451, KIAA1586, PFKL,
AIRE, ICOSLG, PWP2, GATD3, UBE2G2, TRAM1, B3GALT5-AS1, SYNGAP1, ITPR3, GRIK1-AS1, LOC286189, LTN1, MIR3650, PURPL, LIFR, PKHD1, PTCHD4, ACCS, PXMP2, C11orf96, HSD17B12, SEC14L1P1, LOC100132891, HLA-DMA, EGFLAM-AS4,
API5, MIR670, MIR129-2, HNRNPKP3, RANBP3L, SKP2, MIR580, LMBRD2, MIR3925, BNIP5, TFF1, TMPRSS3, TFF2, RRP1, LOC284837, CSTB, RRP1B, PDXK, USP16, CCT8, MAP3K7CL, RWDD2B, RAD1, DNAJC21, BRIX1,
CAPSL, IL7R, PRDM14, SOX17, CBS, NPBWR1, PRKAA1, HLA-DPB1, CTDSPL, SSR4P1, SLX9, LCA5L, ITGB2, ITGB2-AS1, COPS5, TCF24, CSPP1, MDGA1, LOC646719, ATP5PF, GABPA, LINC00967, CRH, TRIM55, RRS1-DT,
PTTG3P, RICTOR, RRS1, CBR1, SETD4, ADHFE1, CHAF1B, MORC3, CBR3, MIR155, LINC00515, POFUT2, LOC642852, MRPL39, LINC00114, LOC100129027, VAV2, B3GALT5, IGSF5, DNMT3L, LINC00113, CRYAA, TINAG, RSPH1, POTEM,
BACH1, SULF1, OSMR, CYYR1, OXCT1, PSMB8, TAP2, PSMB8-AS1, EXT2, ACCSL, RB1CC1, TTC17, NADK2, PSMG1, BRWD1, SLCO5A1, TFF3, AGPAT3, PCMTD1, TTC23L, AGXT2, MIR4760, TCEA1, ALKBH7, CLPP,
PSPN, ACSBG2, COL18A1-AS2, DSCR8, DSCR4, DSCR10, MRPL15, LYPLA1, LINC01289, ACER1, KDM7A, MLLT1, KDM7A-DT, SLC5A12, LIN7C, FIBIN, BBOX1, CCDC34, BDNF-AS, ADAMTS1, TRAF6, RAG2, RAG1, PPP1R42, LOC286190,
LACTB2, SLC1A3, MIR124-2, MIR124-2HG, CARD6, SGK3, RP1, C8orf44-SGK3, JAM2, LOC401463, BHLHE22, KRTAP20-4, KRTAP6-3, KRTAP20-1, KRTAP22-1, KRTAP22-2, KRTAP6-2, KRTAP6-1, KRTAP20-3, KRTAP20-2, KRTAP13-4, KRTAP13-3, KRTAP15-1, LINC01299, KRTAP13-1,
MIR4327, KRTAP13-2, KRTAP27-1, KRTAP23-1, KRTAP26-1, CLDN17, MCMDC2, LINC00158, ZFAND3, MIR155HG, SIM2, CPLANE1, ARMC1, ANKS1A, SPATC1L, FTCD, PCBP3, COL6A1, GRM4, MIR4462, COL6A2, KRTAP24-1, KRTAP25-1, LINC00307, CLDN8,
LINC00251, MOS, RPS20, SNORD54, KRTAP10-7, HEMK2, SFMBT1, DNAH8, PI16, MTCH1, TRIM24, ZC3HAV1, LOC100129148, LUC7L2, FMC1-LUC7L2, IFT56, ZC3HAV1L, TMEM213, KLRG2, FMC1, CLEC2L, AKR1D1, MIR4468, LINC00314, AMACR,
RXFP3, C1QTNF3, LINC00161, PCYT1B, GSTA2, FJX1, ALX4, MIR3973, CSTF3-DT, CSTF3, C11orf91, ALKBH3, GTF2F1, SH2D3A, ALKBH3-AS1, GPR108, TRIP10, MIR3940, KHSRP, ATP6V1H, FBXO3, DAB2, DSCAM-AS1, UMODL1-AS1, TRAPPC10,
ADAMTS12, MCM3AP-AS1, LSS, UGT3A2, SBF1P1, PNPLA1, NDUFA11, VMAC, CAPS, NRTN, TMEM253, PRR22, CATSPERD, MICOS13, RPL36, HSD11B1L, LINC00641, MIR4707, RBM23, C14orf93, HAUS4, PRMT5, AJUBA, LONP1, OR5AU1,
OR2J3, LOC100129636, ZNF311, OR2W1, OR2B3, LOC401242, TRIM27, OR14J1, OR5V1, OR12D3, OR10C1, OR12D2, OR11A1, ADAMTS5, MIR4759, SVOPL, BDNF, ETS2, MIR802, GUSBP4, RPGRIP1, RAB2B, TOX4, METTL3, MVB12B,
SNORD8, SUPT16H, SNORD9, OR10G3, SLC7A7, SALL2, CYP7B1, DNAJC5B, KRTAP19-7, KRTAP19-2, KRTAP19-3, KRTAP19-1, KRTAP19-6, KRTAP19-4, KRTAP19-5, EGFLAM, WDR70, MMP14, PSMB5, CDH24, CEBPE, PSMB11, MRPL52, MTFR1, ZNRF4,
PDE7A, MLIP-IT1, OXA1L, SAFB2, DSCR9, CHCHD7, SDR16C5, LINC00968, PLAG1, BCL2L2, PPP1R3E, HOMEZ, PABPN1, BCL2L2-PABPN1, TRPM2, MIR208A, MYH7, KRTAP10-12, SIK1, MIR208B, SLC22A17, IL25, CMTM5, EFS, MYH6,
NGDN, PIGP, KIAA1549, KRT16P2, CD82, GLP1R, ELF5, MIR1343, PRSS37, HLA-DPB2, PRKDC, LRG1, PLIN4, LINC01000, OLR1, MIR4747, UHRF1, RCAN2, TMIGD2, SHD, FSD1, MPND, CAT, SLC35F3, STAP2,
EIF3M, RCN1, UBN2, DEPDC7, HIPK3, LINC00294, TUBB4A, TNFSF14, DENND1C, NIPBL, TMEM68, CRB3, SLC25A23, SLC25A41, C3, VAV1, PAX6, ATP6V0A4, PLCXD3, ALK, TGS1, OR9A4, CLEC5A, DPP9, RGS20,
DPP9-AS1, SLC7A8, ARFGEF1, FSHB, ARL14EP, MCM3AP, MRPS33, TIPE1, MYDGF, AKR1B1, GGH, TTPA, NKAIN3, YTHDF3, YBEY, DIP2A-IT1, NCOA2, PCP4, LOC100128568, RANBP3, RFX2, FYB1, DUS3L, ZNF219, RNASE7,
RNASE8, ARHGEF40, SLC39A2, CREB3L2, LOC100130880, CYP7A1, REM2, TPPP2, NDRG2, EBI3, LOC286177, LINC00588, OR2H1, MIR610, UBXN2B, CYREN, TMEM140, CALD1, MUC15, DAD1, BPGM, ANKRD24, AKR1B10, AKR1B15, SIRT6,
CREB3L3, FGD2, HNRNPC, ZSCAN31, ZSCAN9, TOB2P1, ZKSCAN4, ZSCAN26, NKAPL, ACIN1, FAM180A, RNU6-16P, TINCR, SYT13, TTC3, TP53I11, VPS26C, PLIN3, TICAM1, ZSCAN12, ZSCAN23, SCAND3, GPX5, LINC00313, PENK,
BPNT2, MDC1, TUBB, FLOT1, IER3, NRM, PPP1R18, C6orf136, DHX16, ATAT1, ZKSCAN3, UGT3A1, SSBP1, WEE2, DENND11, WEE2-AS1, OR2F1, OR2F2, OR6B1, SH3GL1, SEMA6B, ST7-AS1, ST7-OT3, ST7-OT4, WNT2,
CAPZA2, ASZ1, OR11H12, MIR7-3, MIR7-3HG, NAT10, LMO2, TAS2R4, TAS2R5, TAS2R3, C8orf34, MIR4746, CAPRIN1, TRIM44, MIR548H4, STRA8, GHDC, NKIRAS2, DNAJC7, CNP, ZNF385C, CCDC73, PRRG4, KIAA1549L, TNFSF9,
CD70, KIF18A, ANKRD7, PTPN21, ZNF184, ZNF391, ZNF204P, PTTG1IP, IMMP1L, C21orf58, DST, PAX6-AS1, TAS2R38, KCNA4, H4C9, H2BC11, H2BC12, H2AC12, H2AC11, MIR3143, PRSS16, LOC100270746, POM121L2, VN1R10P, ZNF490,
HLA-DOB, SPATA7, LINC01012, PCNT, SPEF2, MOXD2P, WDR91, KCNJ15, RNASE2, METTL17, SDCBP, PTN, LOC554223, HCG4, HLA-G, UBD, GABBR1, HLA-F, MAS1L, YJU2, OR11H2, H3C12, H2BC17, OR2B2, H2AC17,
OR2B6, ZNF165, ZSCAN12P1, TNXA, CYP21A1P, CYP21A2, MCCD1, OPRK1, PTPRS, AGBL3, LGR4, NSMAF, LINC00323, PLAC4, MIR3197, DSCAM-IT1, LINC01148, KAAG1, MRS2, ALDH5A1, NRSN1, BACE2, SLC35B4, GUSBP2, OR2A5,
FLJ40288, ZSCAN16, PGBD1, ZKSCAN8, HDGFL1, LOC100133286, ABT1, ZNF322, ZNF295-AS1, ZBTB21, STMP1, ZC3H14, LOC221122, FAM131B, ZYX, OR6V1, SOFU1, OR6W1P, KEL, TRPV5, OR9A2, TAS2R40, TMEM139, EPHB6, CASP2,
GSTK1, CLCN1, AP1G2, ARRDC5, GPX6, LINC00319, ADARB1, ZFHX2, THTPA, JPH4, HLA-DRA, LOC100507651, PRSS58, NDUFA5, SLC37A1, TAS2R16, LAMB1, DHRS2, DLD, CBLL1, DUS4L, PRKAR2B, SLC26A4-AS1, HBP1, SFTA2,
VARS2, MIR4640, DDR1, GTF2H4, MUC21, CD2AP, RIPPLY3, AGK, HIPK2, ST7-AS2, CFTR, OR2A25, OR2A2, OR2A12, OR2A14, HYAL6P, HYAL4, TMEM229A, LMOD2, ASB15, LOC642426, APIP, SPAM1, OR4K1, PSMB9,
CHAF1A, PREX2, PLIN5, FEZF1, FEZF1-AS1, OR4K14, FKBPL, HCRT, KCNH4, HSPB9, KAT2A, RAB5C, ATF6B, DHX58, STAT5B, IFTAP, QSER1, TCP11L1, CD44, OR4K15, RNASE1, RNASE6, EDDM3B, OR4M1, DCDC1,
TAS2R41, TAS2R60, C6, AIF1, FUT6, ARHGEF34P, OR2A7, CTTNBP2, XKR9, COL18A1-AS1, EPHA1, LOC93432, TTC8, SNORD84, NFKBIL1, ATP6V1G2, MIR563, EDDM3A, NCR3, TNF, LST1, LTB, LTA, MOG, ZFP57,
COMMD9, C9, DHRS4-AS1, TOX, TAX1BP1, H4C12, H2BC15, H2AC15, LRP10, H4C11, H3C10, LOC100131289, H2BC13, H2BC14, H2AC13, H2AC14, PIP4P1, APEX1, KLHL33, OSGEP, H1-5, H4C13, H3C11, H2AC16, RNASE10,
PNP, OR4K17, OR11H4, OR4N5, C4B, DXO, WHR1, SNORD126, TTC5, RPPH1, C4B_2, C4A, CCNB1IP1, MICB, MIR4470, ASPH, MIR1236, OR11H6, TEP1, RNASE12, OR11G2, OR4K13, S100B, DNAJB9, THAP5

Gene set: NCIN87
